Gene list: MP_INCREASED_FASTING_CIRCULATING_GLUCOSE_LEVEL
Species: Mus musculus
Database: MSigDB 2026.2.Mm, Mammalian Phenotype Ontology
Description: increase in the amount of glucose in the blood at some defined time point after eating compared to controls
Exact source: MP:0013279

Members (301):
Atp10a, Dnajc30, Agl, Ercc5, Dynlrb2, Trappc9, Laptm4a, Strn3, Rph3a, Ap3s1, Fezf2, Cacna2d1, Sdhb, Slc30a2, Marchf3, Med11, Trim37, Efna5, Cyb561a3, Clcnkb, Sox30, Lep, Parp1, Nol8, Washc4,
Plaat3, Dnase1l2, H1f10, Nxn, Faah, Aspa, Elovl5, Cyp4f16, Tspan18, Crx, Arel1, Bbs5, Nrsn1, Dlgap2, Mettl6, Abcg5, Pdpr, Cep57l1, Ube2w, Vwa8, Kbtbd2, Knstrn, Gtf2ird1, Cdc20, Xkr5,
Or5b112, Nat8f2, Iqsec3, Alx3, Btbd9, Ptch2, Taf15, Dbn1, Marchf6, Cinp, Pudp, Rilpl2, Arrdc1, Gpr45, Dmwd, Trpc4ap, Psg22, Nek2, Slc50a1, Cenpe, Shisal1, Gad2, Fbf1, Eif4g2, Bag2,
Ctsm, Prdx3, Sfxn1, 2010003K11Rik, Pate4, Kcnh3, Stk38, Hnf1b, Angptl3, Wdr36, Cd33, Ash1l, Baiap2l1, Bscl2, Cfb, Ccdc120, Chrdl1, Zfp787, Cyp17a1, Insig1, Glp1r, Cdc34, Wdr6, Pcgf1, Hsf5,
Dnajb7, Parp2, Tnks, Farp1, Pdp1, Agpat4, Pdia6, C2cd5, Cul4a, Mlx, Emc4, Blcap, Trip13, Prss8, Cidec, Cxcr1, Nagk, Lamp5, Gpr142, Slc25a46, Loxl1, Timm44, Ccdc51, Gck, Sp6,
Abca7, D630045J12Rik, Ing5, Ninj2, Asb7, Dhx30, Zgpat, Atr, Enho, Zfp616, Cand1, Ttbk1, Gbp2, Kcnn4, Tg, Dnajc5g, Pycr2, Kcnh6, Herc1, Ylpm1, Kctd7, Lepr, Spryd7, Abhd12b, Rilpl1,
Evl, Syce1, Ralgapa1, Mgme1, Appl1, Zfp36, Runx2, Atp2a2, Atp5mc2, Vkorc1l1, Trim39, Irag1, Hipk3, Stk33, Pcsk5, Far2, Bcl11b, Impact, Gpatch4, Uri1, Mocs2, Arnt2, Bach1, Ppp6c, Ppp2r1b,
Grik3, Lcp1, Abi2, Gigyf2, Cep126, Ogn, Tmprss6, Mir203, Pip4k2c, Igsf11, Pfkfb2, Macrod2, Cyp19a1, Cdk5rap3, Kntc1, Mtnr1b, Abtb1, Fyn, Siva1, Mrap2, Daam2, Rab11fip1, Upf3b, Rnf216, Mrpl22,
Mettl18, Coq6, Pla2g2e, Rnf123, Slc2a2, Dtnbp1, Cldnd2, Fshr, Stx16, Nudt13, Exosc3, Lzic, Tns3, Slc39a4, Spart, Atf2, Aldh1b1, Nae1, Mbd6, Insm2, Anxa3, Fam186b, Alms1, Rspo4, Hmgcr,
Brat1, Spryd4, Sval1, Adora2b, Enpp1, C1qtnf5, Cilp2, Snca, Duoxa2, Hsd17b8, Gngt2, Myh10, Cox7c, Letmd1, Fnip1, Fndc4, Adgrf5, Nrcam, Ltbp2, Rin3, Epb41l1, Isl1, Rad1, Lyst, Hspb3,
Cyp4b1, Duox2, Mss51, Lbp, Zdhhc2, Gpnmb, Pofut4, Grem2, Gfpt2, Hcfc2, Ccnd2, Plcz1, Lonrf2, Dnajb3, Trmt2a, Pskh1, A830018L16Rik, Eif4g1, Lcn2, Gimap6, Ankib1, Sebox, Stx19, Tmprss2, Lactb,
Nsun5, Spag7, Pacsin2, Hycc1, Ncoa5, Slc44a4, Gdpd2, Ppp2r2b, Lpar1, Pitx3, Pparg, Spag4, Aifm3, Tmem240, Qsox2, Mcu, Mfap2, Abcd3, Cpe, Ipo11, Uchl4, Prkab1, Col18a1, Fbxo11, Btg2,
Zfp251
